GO Molecular Function Annotations 2025
Organism: Homo sapiens
Source: Harmonizome
curated annotations of genes with molecular functions

L-cystine transmembrane transporter activity: CTNS, SLC1A4, SLC3A1, SLC7A9
  Catalysis of the transfer of L-cystine from one side of a membrane to the other. (Gene Ontology, GO_0015184)
alkane 1-monooxygenase activity: CYP4A11, CYP4A22, CYP4F12, CYP4F2, CYP4F8
  Catalysis of the reaction: octane + reduced rubredoxin + O2 = 1-octanol + oxidized rubredoxin + H2O. (Gene Ontology, GO_0018685)
iodide transmembrane transporter activity: ANO1, MFSD8, SLC26A4, SLC5A5, SLC5A6, SLC5A8
  Catalysis of the transfer of iodide ions from one side of a membrane to the other. (Gene Ontology, GO_0015111)
protein geranylgeranyltransferase activity: FNTA, MPZ, PGGT1B, PTAR1, RABGGTA, RABGGTB
  Catalysis of the covalent addition of a geranylgeranyl (20-carbon isoprenoid) group via thioether linkages to a cysteine residue at or near the C terminus of a protein. (Gene Ontology, GO_0004661)
membrane potential driven uniporter activity: SLC17A6, SLC17A7, SLC17A8, SLC17A9, UCP2
riboflavin transmembrane transporter activity: ABCG2, RTBDN, SLC22A14, SLC52A1, SLC52A2, SLC52A3
pyrimidine- and adenosine-specific:sodium symporter activity: SLC28A1, SLC28A2, SLC28A3, SLC29A1
copper ion transmembrane transporter activity: ATP7A, ATP7B, SLC11A2, SLC31A1, SLC31A2, SLC39A11
  Catalysis of the transfer of copper (Cu) ions from one side of a membrane to the other. (Gene Ontology, GO_0005375)
MHC class Ib receptor activity: CD160, KIR2DL4, KLRC1, KLRC2, LILRB1
peptidoglycan glycosyltransferase activity: CSGALNACT1
  Catalysis of the reaction: [GlcNAc-(1,4)-Mur2Ac(oyl-L-Ala-gamma-D-Glu-L-Lys-D-Ala-D-Ala)](n)-diphosphoundecaprenol + GlcNAc-(1,4)-Mur2Ac(oyl-L-Ala-gamma-D-Glu-L-Lys-D-Ala-D-Ala)-diphosphoundecaprenol = [GlcNAc-(1,4)-Mur2Ac(oyl-L-Ala-gamma-D-Glu-L-Lys-D-Ala-D-Ala)](n+1)-diphosphoundecaprenol + undecaprenyl diphosphate. (Gene Ontology, GO_0008955)
